Disease: prothrombin deficiency
Species: Xenopus laevis
Database: Alliance of Genome Resources disease annotations
Description: A thrombophilia that is characterized by bleeding symptoms due to low levels of circulating prothrombin, and has material basis in autosomal recessive inheritance of homozygous or compound heterozygous mutation in the gene encoding coagulation factor II, also known as prothrombin, on chromosome 11p11.
Identifier: DOID:2235
Synonyms: congenital factor II deficiency; factor II deficiencies; factor II deficiency; hypoprothrombinemia; hypoprothrombinemias
Parent terms: is a autosomal recessive disease; is a hemorrhagic disease; is a thrombophilia; is a Inherited Blood Coagulation Disease; is a Coagulation Protein Disorders
Evidence codes: IEA electronic annotation

Associated genes (2):
- f2.L (coagulation factor II, thrombin L homeolog): implicated via orthology, IEA based on F2 (Hsa)
- f2.S (coagulation factor II, thrombin S homeolog): implicated via orthology, IEA based on F2 (Hsa)
